Organism: Homo sapiens
Source: Rat Genome Database disease ontology annotations
Evidence codes: IAGP association of genotype and phenotype; ISS sequence or structural similarity

Genes annotated directly (1):
- CRYAB (crystallin alpha B): IAGP from ClinVar; IAGP from OMIM; IAGP from ClinVar PMID:14681890; 4 more

Disease: adult-onset myofibrillar myopathy 2A
A myofibrillar myopathy that has material basis in heterozygous mutation in the alpha-B-crystallin gene on chromosome 11q23.
Identifier: DOID:0080093
Synonyms: alpha-B crystallinopathy; cardioskeletal myopathy, desmin-related, with cataract; desmin-related myopathy, associated with mutation in the CRYAB gene; MFM2; myofibrillar myopathy 2; myofibrillar myopathy, alpha-B crystallin-related
Parent terms: is a cardiomyopathy; is a autosomal dominant disease; is a myofibrillar myopathy; is a cataract
